microRNA set: asymmetric neuroblast division (GO:0055059)
Species: Homo sapiens
Database: miEAA, GO Annotations indirect mature

microRNAs (77):
- hsa-miR-590-3p
- hsa-miR-320a-3p
- hsa-miR-4475
- hsa-miR-6748-5p
- hsa-miR-16-5p
- hsa-miR-3175
- hsa-miR-4468
- hsa-miR-194-5p
- hsa-miR-708-5p
- hsa-miR-6165
- hsa-miR-942-3p
- hsa-miR-6775-3p
- hsa-miR-574-5p
- hsa-miR-3924
- hsa-miR-4722-5p
- hsa-miR-136-3p
- hsa-miR-1291
- hsa-miR-181a-5p
- hsa-miR-132-3p
- hsa-miR-4487
- hsa-miR-555
- hsa-miR-1226-5p
- hsa-miR-4784
- hsa-miR-130a-3p
- hsa-miR-5194
- hsa-miR-3150b-3p
- hsa-miR-6851-3p
- hsa-miR-423-5p
- hsa-miR-328-3p
- hsa-miR-4766-5p
- hsa-miR-190a-3p
- hsa-miR-3139
- hsa-miR-877-3p
- hsa-miR-6793-5p
- hsa-miR-744-5p
- hsa-miR-194-3p
- hsa-miR-21-5p
- hsa-miR-1231
- hsa-miR-5011-5p
- hsa-miR-374a-3p
- hsa-miR-3926
- hsa-miR-548s
- hsa-miR-6731-5p
- hsa-miR-4783-5p
- hsa-miR-933
- hsa-miR-8085
- hsa-miR-335-5p
- hsa-miR-511-3p
- hsa-miR-96-5p
- hsa-miR-26b-5p
- hsa-miR-8055
- hsa-miR-1914-3p
- hsa-miR-632
- hsa-miR-5580-3p
- hsa-miR-1277-5p
- hsa-miR-6738-5p
- hsa-miR-4704-5p
- hsa-miR-6759-5p
- hsa-miR-423-3p
- hsa-miR-3529-3p
- hsa-miR-3173-5p
- hsa-miR-377-5p
- hsa-miR-6799-3p
- hsa-miR-6734-5p
- hsa-miR-3184-5p
- hsa-miR-129-5p
- hsa-miR-223-5p
- hsa-miR-28-5p
- hsa-miR-6834-5p
- hsa-miR-6086
- hsa-miR-1-3p
- hsa-miR-4775
- hsa-miR-6867-5p
- hsa-miR-15a-5p
- hsa-miR-4728-5p
- hsa-miR-4288
- hsa-miR-7845-5p
